Rickettsia akari str. Hartford: curated Gene Ontology annotations
Source: UniProt-GOA
Evidence codes: ISS sequence or structural similarity

protein homodimerization activity (molecular function, GO:0042803)
- hemF (Oxygen-dependent coproporphyrinogen-III oxidase): enables, ISS
